establishment of vesicle localization
Homo sapiens, Harmonizome dataset GO Biological Process Annotations 2015

The directed movement of a vesicle to a specific location. (Gene Ontology, GO_0051650)

Link: http://amigo.geneontology.org/amigo/term/GO:0051650
Set type: biological process

Genes (124):
- AP3M2 (adaptor related protein complex 3 subunit mu 2)
- DOC2B (double C2 domain beta)
- P2RX7 (purinergic receptor P2X 7)
- PIP5K1C (phosphatidylinositol-4-phosphate 5-kinase type 1 gamma)
- NDE1 (nudE neurodevelopment protein 1)
- BLOC1S4 (biogenesis of lysosomal organelles complex 1 subunit 4)
- DCTN1 (dynactin subunit 1)
- SYT9 (synaptotagmin 9)
- SYTL1 (synaptotagmin like 1)
- GPR143 (G protein-coupled receptor 143)
- PLD2 (phospholipase D2)
- BBS2 (Bardet-Biedl syndrome 2)
- CPLX3 (complexin 3)
- SYT4 (synaptotagmin 4)
- SYT11 (synaptotagmin 11)
- DPYSL2 (dihydropyrimidinase like 2)
- VAMP2 (vesicle associated membrane protein 2)
- NDEL1 (nudE neurodevelopment protein 1 like 1)
- BLOC1S1 (biogenesis of lysosomal organelles complex 1 subunit 1)
- HTT (huntingtin)
- SYTL4 (synaptotagmin like 4)
- RAB8B (RAB8B, member RAS oncogene family)
- SYT3 (synaptotagmin 3)
- SYT14 (synaptotagmin 14)
- AP3B2 (adaptor related protein complex 3 subunit beta 2)
- SNAP25 (synaptosome associated protein 25)
- BLOC1S3 (biogenesis of lysosomal organelles complex 1 subunit 3)
- CLN3 (CLN3 lysosomal/endosomal transmembrane protein, battenin)
- DYNC1I1 (dynein cytoplasmic 1 intermediate chain 1)
- RPH3AL (rabphilin 3A like (without C2 domains))
- RPH3A (rabphilin 3A)
- DOC2A (double C2 domain alpha)
- RAB27A (RAB27A, member RAS oncogene family)
- FGFR2 (fibroblast growth factor receptor 2)
- TC2N (tandem C2 domains, nuclear)
- FNBP1L (formin binding protein 1 like)
- TRIM9 (tripartite motif containing 9)
- SYTL2 (synaptotagmin like 2)
- SYT5 (synaptotagmin 5)
- DTNBP1 (dystrobrevin binding protein 1)
- LIN7A (lin-7 cell polarity scaffold A)
- RAB5A (RAB5A, member RAS oncogene family)
- CTNNB1 (catenin beta 1)
- RAB11A (RAB11A, member RAS oncogene family)
- ARL6 (ARF like GTPase 6)
- SYT12 (synaptotagmin 12)
- BLOC1S2 (biogenesis of lysosomal organelles complex 1 subunit 2)
- OPHN1 (oligophrenin 1)
- SYT7 (synaptotagmin 7)
- KIF3B (kinesin family member 3B)
- DNAJC5 (DnaJ heat shock protein family (Hsp40) member C5)
- DCTN2 (dynactin subunit 2)
- BBS4 (Bardet-Biedl syndrome 4)
- C2CD4B (C2 calcium dependent domain containing 4B)
- MYO5A (myosin VA)
- RAB17 (RAB17, member RAS oncogene family)
- CPLX1 (complexin 1)
- SYTL5 (synaptotagmin like 5)
- CPLX2 (complexin 2)
- AP3S1 (adaptor related protein complex 3 subunit sigma 1)
- RIMS1 (regulating synaptic membrane exocytosis 1)
- RAB3A (RAB3A, member RAS oncogene family)
- RAB27B (RAB27B, member RAS oncogene family)
- MKKS (MKKS centrosomal shuttling protein)
- FYCO1 (FYVE and coiled-coil domain autophagy adaptor 1)
- SYT6 (synaptotagmin 6)
- HAP1 (huntingtin associated protein 1)
- SCRIB (scribble planar cell polarity protein)
- SYT16 (synaptotagmin 16)
- SH3GL2 (SH3 domain containing GRB2 like 2, endophilin A1)
- RAB1A (RAB1A, member RAS oncogene family)
- MYO7A (myosin VIIA)
- SYT8 (synaptotagmin 8)
- SYTL3 (synaptotagmin like 3)
- CDK5 (cyclin dependent kinase 5)
- CANX (calnexin)
- MAP2K1 (mitogen-activated protein kinase kinase 1)
- SYNJ1 (synaptojanin 1)
- PAFAH1B1 (platelet activating factor acetylhydrolase 1b regulatory subunit 1)
- RAB3D (RAB3D, member RAS oncogene family)
- BLOC1S5 (biogenesis of lysosomal organelles complex 1 subunit 5)
- DDC (dopa decarboxylase)
- WASL (WASP like actin nucleation promoting factor)
- AP3B1 (adaptor related protein complex 3 subunit beta 1)
- IKBKG (inhibitor of nuclear factor kappa B kinase regulatory subunit gamma)
- ASIP (agouti signaling protein)
- BBS7 (Bardet-Biedl syndrome 7)
- SHROOM2 (shroom family member 2)
- AP3D1 (adaptor related protein complex 3 subunit delta 1)
- DNM2 (dynamin 2)
- RAB25 (RAB25, member RAS oncogene family)
- ITSN1 (intersectin 1)
- SYT1 (synaptotagmin 1)
- AP3M1 (adaptor related protein complex 3 subunit mu 1)
- MREG (melanoregulin)
- AP3S2 (adaptor related protein complex 3 subunit sigma 2)
- RAB3C (RAB3C, member RAS oncogene family)
- AMPH (amphiphysin)
- SNCA (synuclein alpha)
- PACSIN1 (protein kinase C and casein kinase substrate in neurons 1)
- TH (tyrosine hydroxylase)
- PRKCZ (protein kinase C zeta)
- SYT17 (synaptotagmin 17)
- SYT2 (synaptotagmin 2)
- RASGRP1 (RAS guanyl releasing protein 1)
- RAB3B (RAB3B, member RAS oncogene family)
- BLOC1S6 (biogenesis of lysosomal organelles complex 1 subunit 6)
- C2CD4A (C2 calcium dependent domain containing 4A)
- KIF5B (kinesin family member 5B)
- KIF3A (kinesin family member 3A)
- SYT10 (synaptotagmin 10)
- PCLO (piccolo presynaptic cytomatrix protein)
- STON2 (stonin 2)
- SNAPIN (SNAP associated protein)
- KIF13A (kinesin family member 13A)
- TOR1A (torsin family 1 member A)
- OTOF (otoferlin)
- DENND1A (DENN domain containing 1A)
- BBS5 (Bardet-Biedl syndrome 5)
- RAB11B (RAB11B, member RAS oncogene family)
- RAB8A (RAB8A, member RAS oncogene family)
- KIFAP3 (kinesin associated protein 3)
- CACFD1 (calcium channel flower domain containing 1)
- SYT13 (synaptotagmin 13)
